stall
Homo sapiens, Harmonizome dataset GeneRIF Biological Term Annotations

Set type: biological term
Association: gene-biological term associations from literature-supported statements describing functions of genes
Measurement: association by literature curation

Genes (7):
- ATR (ATR checkpoint kinase)
- ERCC8 (ERCC excision repair 8, CSA ubiquitin ligase complex subunit)
- GTF2H4 (general transcription factor IIH subunit 4)
- NBN (nibrin)
- RPA1 (replication protein A1)
- TCEA1 (transcription elongation factor A1)
- TCF7 (transcription factor 7)
